RUNX3 regulates YAP1-mediated transcription
Homo sapiens, miEAA, miRPathDB Reactome mature

microRNAs (2):
hsa-miR-101-5p, hsa-miR-3121-3p
